# GOBP_ACETYLCHOLINE_METABOLIC_PROCESS

Organism: Mus musculus
Source: MSigDB 2026.2.Mm, GO biological process

acetylcholine metabolic process

Members (7):
- Slc44a4 (solute carrier family 44, member 4)
- Chat (choline O-acetyltransferase)
- Ache (acetylcholinesterase)
- Bche (butyrylcholinesterase)
- Pebp1 (phosphatidylethanolamine binding protein 1)
- Slc5a7 (solute carrier family 5 (choline transporter), member 7)
- Fshr (follicle stimulating hormone receptor)

Exact source: GO:0008291
